Lymphoma_Tibshirani02_43genes
Homo sapiens, GeneSigDB

Figure 3 Shrunken differences d?ik for the 43 genes having at least one nonzero difference. The genes with nonzero components in each class are almost mutually exclusive

Tissue: Lymphoma
Study organism: Human
Platform: Custom cDNA Array
Source paper: PMID 12011421, Figure31

Genes (40):
ALDH7A1, ANTXR1, CAV1, CD99, CDH2, CDK6, CTNNA1, ELF1, FCGRT, FDFT1, FGFR4, FNDC5, GAP43, GAS1, GATM, GSTA4, HLA-DMA, HLA-DQA1, IGF2, IGFBP2, KDSR, MEST, MLLT11, MN1, MYL4,
NF2, OLFM1, PBX1, PLAT, PSEN2, PTPN13, PTPRF, SGCA, TLE2, TNFAIP6, TNNT1, TNNT2, TP53I3, YAP1, YBX3
